Organism: Homo sapiens
Source: Enrichr library Rummagene signatures
Set type: gene sets mined from supplementary tables of open-access papers
Resource: https://rummagene.com/

Labelled up (48):
- C8orf44-SGK3 (C8orf44-SGK3 readthrough)
- CCNQ (cyclin Q)
- ELOB (elongin B)
- HNF4G (hepatocyte nuclear factor 4 gamma)
- HYAL2 (hyaluronidase 2)
- INS (insulin)
- KIF1C (kinesin family member 1C)
- MYT1 (myelin transcription factor 1)
- PHB2 (prohibitin 2)
- PHF1 (PHD finger protein 1)
- PIN1 (peptidylprolyl cis/trans isomerase, NIMA-interacting 1)
- POLR2E (RNA polymerase II, I and III subunit E)
- POLR2I (RNA polymerase II subunit I)
- POU2F3 (POU class 2 homeobox 3)
- PSMB5 (proteasome 20S subunit beta 5)
- PSMC2 (proteasome 26S subunit, ATPase 2)
- PSMD4 (proteasome 26S subunit ubiquitin receptor, non-ATPase 4)
- PSME1 (proteasome activator subunit 1)
- RGMA (repulsive guidance molecule BMP co-receptor a)
- RPL26 (ribosomal protein L26)
- RPL26L1 (ribosomal protein L26 like 1)
- RPL31 (ribosomal protein L31)
- RPS21 (ribosomal protein S21)
- RUNX1T1 (RUNX1 partner transcriptional co-repressor 1)
- SERINC1 (serine incorporator 1)
- SERPINE2 (serpin family E member 2)
- SGK3 (serum/glucocorticoid regulated kinase family member 3)
- SLIRP (SRA stem-loop interacting RNA binding protein)
- SLIT3 (slit guidance ligand 3)
- SNAI2 (snail family transcriptional repressor 2)
- SSBP3 (single stranded DNA binding protein 3)
- SYT11 (synaptotagmin 11)
- TAF9 (TATA-box binding protein associated factor 9)
- TBL1X (transducin beta like 1 X-linked)
- TBL1Y (transducin beta like 1 Y-linked)
- TCF7 (transcription factor 7)
- TIMM13 (translocase of inner mitochondrial membrane 13)
- TMSB4X (thymosin beta 4 X-linked)
- TNFSF13 (TNF superfamily member 13)
- TRIM6 (tripartite motif containing 6)
- TSPYL2 (TSPY like 2)
- USP2 (ubiquitin specific peptidase 2)
- VARS1 (valyl-tRNA synthetase 1)
- VEGFB (vascular endothelial growth factor B)
- VWC2L (von Willebrand factor C domain containing 2 like)
- YBX1 (Y-box binding protein 1)
- ZFP36L2 (ZFP36 like 2 zinc finger CCCH-type)
- ZNF385A (zinc finger protein 385A)

Set: PMC6547541-13059 2019 1713 MOESM2 ESM.xlsx-Betw UP-Unnamed 32
Study: PMC6547541
